GO term: pyridoxal 5'-phosphate metabolic process
Species: Homo sapiens
Database: Gene Ontology annotations
Description: The chemical reactions and pathways involving pyridoxal phosphate, pyridoxal phosphorylated at the hydroxymethyl group of C-5, the active form of vitamin B6.
Identifier: GO:0042822
Synonyms: active vitamin B6 metabolic process; active vitamin B6 metabolism; pyridoxal phosphate metabolism
Parent terms: is a aldehyde metabolic process; is a organophosphate metabolic process; is a vitamin B6 metabolic process
Child terms with annotated genes: pyridoxal 5'-phosphate catabolic process (1); pyridoxal 5'-phosphate biosynthetic process (2)
Aspect: biological process
Evidence codes: IEA electronic annotation

Genes annotated directly (1):
- ALPL (alkaline phosphatase, biomineralization associated): involved in, IEA

Further genes annotated to more specific terms (3):
PDXK, PDXP, PNPO
